C19orf47
Homo sapiens, miEAA, miRTarBase mature

microRNAs (94):
- hsa-let-7a-5p
- hsa-let-7b-5p
- hsa-let-7c-5p
- hsa-let-7d-5p
- hsa-let-7e-5p
- hsa-let-7f-5p
- hsa-let-7g-5p
- hsa-let-7i-5p
- hsa-miR-1273h-5p
- hsa-miR-1275
- hsa-miR-128-3p
- hsa-miR-1303
- hsa-miR-1321
- hsa-miR-1343-5p
- hsa-miR-152-5p
- hsa-miR-183-5p
- hsa-miR-193b-5p
- hsa-miR-197-3p
- hsa-miR-23a-5p
- hsa-miR-23b-5p
- hsa-miR-30b-3p
- hsa-miR-30c-1-3p
- hsa-miR-30c-2-3p
- hsa-miR-3149
- hsa-miR-3150a-3p
- hsa-miR-3175
- hsa-miR-3187-3p
- hsa-miR-3202
- hsa-miR-3614-5p
- hsa-miR-3663-5p
- hsa-miR-3689a-3p
- hsa-miR-3689b-3p
- hsa-miR-3689c
- hsa-miR-378a-5p
- hsa-miR-3922-5p
- hsa-miR-3927-3p
- hsa-miR-411-5p
- hsa-miR-4271
- hsa-miR-4435
- hsa-miR-4458
- hsa-miR-4480
- hsa-miR-4481
- hsa-miR-4500
- hsa-miR-4525
- hsa-miR-4650-3p
- hsa-miR-4665-5p
- hsa-miR-4697-3p
- hsa-miR-4701-5p
- hsa-miR-4717-5p
- hsa-miR-4725-3p
- hsa-miR-4727-5p
- hsa-miR-4739
- hsa-miR-4745-5p
- hsa-miR-4747-5p
- hsa-miR-4753-5p
- hsa-miR-4755-3p
- hsa-miR-4756-5p
- hsa-miR-4769-3p
- hsa-miR-4796-3p
- hsa-miR-483-5p
- hsa-miR-491-5p
- hsa-miR-5001-3p
- hsa-miR-5008-5p
- hsa-miR-5010-5p
- hsa-miR-5196-5p
- hsa-miR-548az-5p
- hsa-miR-548s
- hsa-miR-548t-5p
- hsa-miR-5693
- hsa-miR-588
- hsa-miR-6131
- hsa-miR-625-5p
- hsa-miR-640
- hsa-miR-6731-5p
- hsa-miR-6738-3p
- hsa-miR-6759-3p
- hsa-miR-6763-5p
- hsa-miR-6779-5p
- hsa-miR-6780a-5p
- hsa-miR-6780b-5p
- hsa-miR-6788-5p
- hsa-miR-6793-5p
- hsa-miR-6817-5p
- hsa-miR-6831-5p
- hsa-miR-6832-5p
- hsa-miR-6843-3p
- hsa-miR-6848-3p
- hsa-miR-6878-5p
- hsa-miR-7515
- hsa-miR-8070
- hsa-miR-8085
- hsa-miR-887-5p
- hsa-miR-939-5p
- hsa-miR-98-5p
